Organism: Homo sapiens
Source: Harmonizome dataset HMDB Metabolites of Enzymes
Set type: metabolite
Association: protein-metabolite associations by manual literature curation
Measurement: association by literature curation

Genes (120):
- DGKE (diacylglycerol kinase epsilon)
- LIPG (lipase G, endothelial type)
- RASGRP3 (RAS guanyl releasing protein 3)
- DGKA (diacylglycerol kinase alpha)
- PLCE1 (phospholipase C epsilon 1)
- DGAT2 (diacylglycerol O-acyltransferase 2)
- PRKCI (protein kinase C iota)
- MOGAT2 (monoacylglycerol O-acyltransferase 2)
- KSR2 (kinase suppressor of ras 2)
- PRKD2 (protein kinase D2)
- PNLIPRP3 (pancreatic lipase related protein 3)
- PLCB1 (phospholipase C beta 1)
- PRKCZ (protein kinase C zeta)
- PLCD1 (phospholipase C delta 1)
- CDS1 (CDP-diacylglycerol synthase 1)
- CDC42BPA (CDC42 binding protein kinase alpha)
- KSR1 (kinase suppressor of ras 1)
- PLCZ1 (phospholipase C zeta 1)
- DGKK (diacylglycerol kinase kappa)
- MYO9B (myosin IXB)
- RASGRP2 (RAS guanyl releasing protein 2)
- CDS2 (CDP-diacylglycerol synthase 2)
- VAV1 (vav guanine nucleotide exchange factor 1)
- PLPP3 (phospholipid phosphatase 3)
- PLCB2 (phospholipase C beta 2)
- RASGRP4 (RAS guanyl releasing protein 4)
- DGAT2L6 (diacylglycerol O-acyltransferase 2 like 6)
- ARHGAP45 (Rho GTPase activating protein 45)
- CDC42BPG (CDC42 binding protein kinase gamma)
- TRPC6 (transient receptor potential cation channel subfamily C member 6)
- PLPP1 (phospholipid phosphatase 1)
- RAF1 (Raf-1 proto-oncogene, serine/threonine kinase)
- RAPGEF2 (Rap guanine nucleotide exchange factor 2)
- SGMS2 (sphingomyelin synthase 2)
- PLEKHM1P1 (pleckstrin homology and RUN domain containing M1 pseudogene 1)
- MYO9A (myosin IXA)
- AWAT1 (acyl-CoA wax alcohol acyltransferase 1)
- RASSF5 (Ras association domain family member 5)
- DAGLA (diacylglycerol lipase alpha)
- LIPC (lipase C, hepatic type)
- SNTG1 (syntrophin gamma 1)
- PLEKHM3 (pleckstrin homology domain containing M3)
- TRPC3 (transient receptor potential cation channel subfamily C member 3)
- CHN1 (chimerin 1)
- LPL (lipoprotein lipase)
- DGKD (diacylglycerol kinase delta)
- TRPC7 (transient receptor potential cation channel subfamily C member 7)
- TNS2 (tensin 2)
- CHPT1 (choline phosphotransferase 1)
- PRKCH (protein kinase C eta)
- UNC13B (unc-13 homolog B)
- DEF8 (differentially expressed in FDCP 8 homolog)
- DGKQ (diacylglycerol kinase theta)
- PRKCQ (protein kinase C theta)
- STAC3 (SH3 and cysteine rich domain 3)
- MOGAT1 (monoacylglycerol O-acyltransferase 1)
- PLPP2 (phospholipid phosphatase 2)
- DGKB (diacylglycerol kinase beta)
- SGMS1 (sphingomyelin synthase 1)
- CHN2 (chimerin 2)
- RACGAP1 (Rac GTPase activating protein 1)
- DGKZ (diacylglycerol kinase zeta)
- UNC13C (unc-13 homolog C)
- CEL (carboxyl ester lipase)
- RASSF1 (Ras association domain family member 1)
- DGKI (diacylglycerol kinase iota)
- PCYT1A (phosphate cytidylyltransferase 1A, choline)
- VAV2 (vav guanine nucleotide exchange factor 2)
- DGKG (diacylglycerol kinase gamma)
- VAV3 (vav guanine nucleotide exchange factor 3)
- AWAT2 (acyl-CoA wax alcohol acyltransferase 2)
- DAGLB (diacylglycerol lipase beta)
- PRKCG (protein kinase C gamma)
- PNLIPRP2 (pancreatic lipase related protein 2 (gene/pseudogene))
- ROCK2 (Rho associated coiled-coil containing protein kinase 2)
- PLCG1 (phospholipase C gamma 1)
- PLCB3 (phospholipase C beta 3)
- PGS1 (phosphatidylglycerophosphate synthase 1)
- PLCG2 (phospholipase C gamma 2)
- ARAF (A-Raf proto-oncogene, serine/threonine kinase)
- AGK (acylglycerol kinase)
- BRAF (B-Raf proto-oncogene, serine/threonine kinase)
- MOGAT3 (monoacylglycerol O-acyltransferase 3)
- PNLIP (pancreatic lipase)
- ARHGEF28 (Rho guanine nucleotide exchange factor 28)
- PNPLA4 (patatin like domain 4, phospholipase and triacylglycerol lipase)
- PITPNM1 (phosphatidylinositol transfer protein membrane associated 1)
- ARHGAP29 (Rho GTPase activating protein 29)
- RASGRP1 (RAS guanyl releasing protein 1)
- STAC2 (SH3 and cysteine rich domain 2)
- STAC (SH3 and cysteine rich domain)
- DGKH (diacylglycerol kinase eta)
- PLCB4 (phospholipase C beta 4)
- AKAP13 (A-kinase anchoring protein 13)
- PLCD4 (phospholipase C delta 4)
- CDC42BPB (CDC42 binding protein kinase beta)
- PRKCA (protein kinase C alpha)
- PLCH2 (phospholipase C eta 2)
- ARHGEF2 (Rho/Rac guanine nucleotide exchange factor 2)
- LIPF (lipase F, gastric type)
- GMIP (GEM interacting protein)
- PNLIPRP1 (pancreatic lipase related protein 1)
- PLCD3 (phospholipase C delta 3)
- DGAT1 (diacylglycerol O-acyltransferase 1)
- PNPLA2 (patatin like domain 2, triacylglycerol lipase)
- UNC13A (unc-13 homolog A)
- PNPLA3 (patatin like domain 3, 1-acylglycerol-3-phosphate O-acyltransferase)
- PRKD3 (protein kinase D3)
- PRKCB (protein kinase C beta)
- PDZD8 (PDZ domain containing 8)
- PRKCD (protein kinase C delta)
- PRKCE (protein kinase C epsilon)
- PRKD1 (protein kinase D1)
- ROCK1 (Rho associated coiled-coil containing protein kinase 1)
- PLCH1 (phospholipase C eta 1)
- CIT (citron rho-interacting serine/threonine kinase)
- LIPE (lipase E, hormone sensitive type)
- GAL3ST1 (galactose-3-O-sulfotransferase 1)
- CDIPT (CDP-diacylglycerol--inositol 3-phosphatidyltransferase)
- PLEKHM1 (pleckstrin homology and RUN domain containing M1)

Gene list: DG(20:2(11Z,14Z)/20:1(11Z)/0:0)
Link: http://www.hmdb.ca/metabolites/HMDB07427
